Organism: Bos taurus
Source: Gene Ontology annotations
Aspect: biological process
Evidence codes: IBA biological aspect of ancestor

Genes annotated directly: involved in, IBA (6):
KLRC1, KLRD1, LOC100848575, LOC101905403, LOC513869, NKG2C

Further genes annotated to more specific terms (22):
ARL8B, CD226, CORO1A, ULBP21, NECTIN2, HCST, VAV1, G3X7K3, PLEKHM2, PIK3CB, LYST, CEBPG, KIF5B, ULBP17, NKG7, NFKBIZ, GRB2, LOC100336795, LOC783508, G3N2K2, ULBP13, A0A3Q1NAG4

GO term: natural killer cell mediated immunity
The promotion of an immune response by natural killer cells through direct recognition of target cells or through the release of cytokines.
Identifier: GO:0002228
Synonyms: NK cell mediated immunity
Parent terms: is a lymphocyte mediated immunity; is a innate immune response
Child terms with annotated genes: natural killer cell mediated immune response to tumor cell (1); natural killer cell mediated cytotoxicity (22)
